# regulation of meiotic cell cycle process involved in oocyte maturation

Organism: Caenorhabditis elegans
Source: Gene Ontology annotations
Aspect: biological process
Evidence codes: IGI genetic interaction; IMP mutant phenotype

Any process that modulates the frequency, rate or extent of meiotic cell cycle process involved in oocyte maturation.

Genes annotated directly (4):
- T12E12.6 (Peptidase_M1 domain-containing protein): involved in, IGI with pam-1 PMID:24663498
- T16G12.1 (Putative aminopeptidase-2): involved in, IGI with pam-1 PMID:24663498; IMP PMID:24663498
- pam-1 (Puromycin-sensitive aminopeptidase): involved in, IGI with T12E12.6 PMID:24663498; IGI with Y67D8C.9 PMID:24663498; IGI with T16G12.1 PMID:24663498; IMP PMID:24663498
- Y67D8C.9 (Aminopeptidase): involved in, IGI with pam-1 PMID:24663498; IMP PMID:24663498

Further genes annotated to more specific terms (4):
- wee-1.3 (Membrane-associated tyrosine- and threonine-specific cdc2-inhibitory kinase wee-1.3)
- oma-1 (CCCH-type zinc finger protein oma-1)
- fem-3 (Sex-determination protein fem-3)
- oma-2 (CCCH-type zinc finger protein oma-2)

Identifier: GO:1903538
Parent terms: is a regulation of cell cycle process; is a regulation of reproductive process
Regulates: regulates meiotic cell cycle process involved in oocyte maturation
Child terms with annotated genes: negative regulation of meiotic cell cycle process involved in oocyte maturation (3); positive regulation of meiotic cell cycle process involved in oocyte maturation (3)
